# response to nutrient

Organism: Rattus norvegicus
Source: Gene Ontology annotations
Aspect: biological process
Evidence codes: IBA biological aspect of ancestor; IDA direct assay; IEA electronic annotation; IEP expression pattern; IMP mutant phenotype; ISO sequence orthology

Any process that results in a change in state or activity of a cell or an organism (in terms of movement, secretion, enzyme production, gene expression, etc.) as a result of a nutrient stimulus.

Genes annotated directly (150):
- Lct (lactase): involved in, IDA PMID:16497337
- Cnr1 (cannabinoid receptor 1): involved in, IEP PMID:19807847
- Ahcy (adenosylhomocysteinase): involved in, IDA PMID:11575573
- Adipoq (adiponectin, C1Q and collagen domain containing): involved in, IEP PMID:17217160
- Ppara (peroxisome proliferator activated receptor alpha): involved in, IEP PMID:33310031
- Agtr1b (angiotensin II receptor, type 1b): involved in, IEP PMID:9062366
- Cyp1b1 (cytochrome P450, family 1, subfamily b, polypeptide 1): involved in, IEP PMID:11739881
- Tbxa2r (thromboxane A2 receptor): involved in, IEP PMID:14621185
- Apaf1 (apoptotic peptidase activating factor 1): involved in, IEP PMID:14973070
- Acsl4 (acyl-CoA synthetase long-chain family member 4): involved in, IEP PMID:16772660
- Sfrp2 (secreted frizzled-related protein 2): involved in, IEP PMID:17341692
- Apoa1 (apolipoprotein A1): involved in, IEP PMID:2504861; IEP PMID:7556148
- Bckdhb (branched chain keto acid dehydrogenase E1 subunit beta): involved in, IEP PMID:8109974; IBA
- Cd36 (CD36 molecule): involved in, IEP PMID:17640331
- mt-Cytb (cytochrome b, mitochondrial): involved in, IEP PMID:5954822
- Mapt (microtubule-associated protein tau): involved in, IDA PMID:16495207
- Cyp2c7 (cytochrome P450, family 2, subfamily c, polypeptide 7): involved in, IEP PMID:8534269
- Lipg (lipase G, endothelial type): involved in, IEP PMID:1935790
- Alb (albumin): involved in, IEP PMID:20227002
- Bckdha (branched chain keto acid dehydrogenase E1 subunit alpha): involved in, IEP PMID:8109974
- Ryr2 (ryanodine receptor 2): involved in, IEP PMID:17224993
- Gpam (glycerol-3-phosphate acyltransferase, mitochondrial): involved in, IEP PMID:26394137
- Cpt1a (carnitine palmitoyltransferase 1A): involved in, IEP PMID:33310031
- Pklr (pyruvate kinase L/R): involved in, IEP PMID:11368649; IEP PMID:26394137
- C2 (complement C2): involved in, IEP PMID:6776243
- Plec (plectin): involved in, IDA PMID:12095991
- Il4 (interleukin 4): involved in, IEP PMID:19608731
- Acsl1 (acyl-CoA synthetase long-chain family member 1): involved in, IEP PMID:15811777
- Cyp11a1 (cytochrome P450, family 11, subfamily a, polypeptide 1): involved in, IEP PMID:16844298
- Cd36l1 (CD36 molecule like 1): involved in, IEP PMID:17640331
- Prss1 (serine protease 1): involved in, IEP PMID:2363685
- Nqo1 (NAD(P)H quinone dehydrogenase 1): involved in, IEP PMID:21092375
- Srebf1 (sterol regulatory element binding transcription factor 1): involved in, IEP PMID:26394137
- Cp (ceruloplasmin): involved in, IEP PMID:16597684
- Igfbp2 (insulin-like growth factor binding protein 2): involved in, IEP PMID:15576465
- Chat (choline O-acetyltransferase): involved in, IEP PMID:17192613
- Hmgcr (3-hydroxy-3-methylglutaryl-CoA reductase): involved in, IEP PMID:16702306
- Slc8a1 (solute carrier family 8 member A1): involved in, IEP PMID:17612656
- Pten (phosphatase and tensin homolog): involved in, IEP PMID:17166883
- Cox4i1 (cytochrome c oxidase subunit 4i1): involved in, IEP PMID:18725894
- Acsl3 (acyl-CoA synthetase long-chain family member 3): involved in, IEP PMID:16772660
- Tgfbr2 (transforming growth factor, beta receptor 2): involved in, IEP PMID:11675406
- Bdh1 (3-hydroxybutyrate dehydrogenase 1): involved in, IEP PMID:1804504
- Aacs (acetoacetyl-CoA synthetase): involved in, IDA PMID:3082367
- Slc27a4 (solute carrier family 27 member 4): involved in, IEP PMID:17638014
- Brca2 (BRCA2, DNA repair associated): involved in, IEP PMID:14583453
- Cfb (complement factor B): involved in, IEP PMID:6776243
- Slc6a4 (solute carrier family 6 member 4): involved in, IEP PMID:21068163
- Ctrb1 (chymotrypsinogen B1): involved in, IEP PMID:3885943
- Por (cytochrome p450 oxidoreductase): involved in, IEP PMID:17392395
- Bche (butyrylcholinesterase): involved in, IDA PMID:15002734
- Vldlr (very low density lipoprotein receptor): involved in, IEP PMID:11882325
- Vcam1 (vascular cell adhesion molecule 1): involved in, IEP PMID:19199090
- Ugt1a1 (UDP glucuronosyltransferase family 1 member A1): involved in, IEP PMID:11299074
- Brca1 (BRCA1, DNA repair associated): involved in, IEP PMID:17044772
- Cubn (cubilin): involved in, IMP PMID:15616221
- Shank2 (SH3 and multiple ankyrin repeat domains 2): involved in, IEP PMID:15917299
- Acadm (acyl-CoA dehydrogenase medium chain): involved in, IEP PMID:15863369
- Dpyd (dihydropyrimidine dehydrogenase): involved in, IDA PMID:8252488
- Akr1c3 (aldo-keto reductase family 1, member C3): involved in, ISO
- A2m (alpha-2-macroglobulin): involved in, IEP PMID:9446838
- Scd (stearoyl-CoA desaturase): involved in, IEP PMID:26394137
- Alox5 (arachidonate 5-lipoxygenase): involved in, IEP PMID:16956363
- Il1b (interleukin 1 beta): involved in, IEP PMID:17437639
- Adsl (adenylosuccinate lyase): involved in, IDA PMID:7128902
- Acaa1a (acetyl-CoA acyltransferase 1A): involved in, IDA PMID:8954134
- LOC134486712 (platelet glycoprotein 4-like): involved in, IEP PMID:17640331
- Star (steroidogenic acute regulatory protein): involved in, IEP PMID:16882930
- Stat1 (signal transducer and activator of transcription 1): involved in, IDA PMID:15454281
- Gclm (glutamate cysteine ligase, modifier subunit): involved in, IEP PMID:22906634
- Fasn (fatty acid synthase): involved in, IEP PMID:26394137
- Nod2 (nucleotide-binding oligomerization domain containing 2): involved in, IEP PMID:21057821
- Gclc (glutamate-cysteine ligase, catalytic subunit): involved in, IEP PMID:22906634
- Mlxipl (MLX interacting protein-like): involved in, IEP PMID:26394137
- Prl (prolactin): involved in, IEP PMID:17447162
- Dgat2 (diacylglycerol O-acyltransferase 2): involved in, IEP PMID:26394137
- Amelx (amelogenin, X-linked): involved in, IEP PMID:12667550
- Ercc1 (ERCC excision repair 1, endonuclease non-catalytic subunit): involved in, IEP PMID:14670002
- Mgp (matrix Gla protein): involved in, IEP PMID:1757478
- Ccl28 (C-C motif chemokine ligand 28): involved in, IEP PMID:19829664
- Bcl2 (BCL2, apoptosis regulator): involved in, IEP PMID:16216918
- Cyp11b2 (cytochrome P450, family 11, subfamily b, polypeptide 2): involved in, IEP PMID:16882930
- Il6st (interleukin 6 cytokine family signal transducer): involved in, IEP PMID:15371280
- Havcr1 (hepatitis A virus cellular receptor 1): involved in, IEP PMID:18815216
- Pik3r1 (phosphoinositide-3-kinase regulatory subunit 1): involved in, IEP PMID:19657097; IEP PMID:19880292
- Acaca (acetyl-CoA carboxylase alpha): involved in, IEP PMID:26394137
- Acsl5 (acyl-CoA synthetase long-chain family member 5): involved in, IEP PMID:16772660
- Dad1 (defender against cell death 1): involved in, IEP PMID:11444866
- Soat2 (sterol O-acyltransferase 2): involved in, IEP PMID:12563020
- Tfam (transcription factor A, mitochondrial): involved in, IEP PMID:33310031
- Mlycd (malonyl-CoA decarboxylase): involved in, IEP PMID:26394137
- Hat1 (histone acetyltransferase 1): involved in, IEP PMID:17182829
- Mmp9 (matrix metallopeptidase 9): involved in, IEP PMID:17650800
- Hsf1 (heat shock transcription factor 1): involved in, IEP PMID:24465380
- Arsb (arylsulfatase B): involved in, IDA PMID:2290353
- Lep (leptin): involved in, IEP PMID:15616803; IEP PMID:29089335
- Slc6a19 (solute carrier family 6 member 19): involved in, IEP PMID:17264310
- Cyp3a23-3a1 (cytochrome P450, family 3, subfamily a, polypeptide 23-polypeptide 1): involved in, IEP PMID:16380645
- Ttpa (alpha tocopherol transfer protein): involved in, IEP PMID:9868180
- Nppb (natriuretic peptide B): involved in, IEP PMID:33310031
- Cd3e (CD3 epsilon subunit of T-cell receptor complex): involved in, IDA PMID:10498748
- Rxra (retinoid X receptor alpha): involved in, IEP PMID:14986719
- Ucp3 (uncoupling protein 3): involved in, IEP PMID:16962595
- Acsl6 (acyl-CoA synthetase long-chain family member 6): involved in, IEP PMID:16772660
- Pkm (pyruvate kinase M1/2): involved in, IEP PMID:7929251
- Serpinc1 (serpin family C member 1): involved in, IDA PMID:17123684
- Acacb (acetyl-CoA carboxylase beta): involved in, IEP PMID:26394137; IEP PMID:33310031
- Stat4 (signal transducer and activator of transcription 4): involved in, IDA PMID:15454281
- Ass1 (argininosuccinate synthase 1): involved in, IEP PMID:15257170
- Abcg8 (ATP binding cassette subfamily G member 8): involved in, IEP PMID:15710224
- Si (sucrase-isomaltase): involved in, IEP PMID:7873573
- Suox (sulfite oxidase): involved in, IDA PMID:3404287
- Ldha (lactate dehydrogenase A): involved in, IEP PMID:15110778
- Oxct1 (3-oxoacid CoA transferase 1): involved in, IEP PMID:20025965
- Col1a1 (collagen type I alpha 1 chain): involved in, IEP PMID:15042712
- Aldh3a1 (aldehyde dehydrogenase 3 family, member A1): involved in, IEP PMID:7751973
- Slc34a1 (solute carrier family 34 member 1): involved in, IEP PMID:10027934
- Ddit3 (DNA-damage inducible transcript 3): involved in, IEP PMID:12609979
- Cybb (cytochrome b-245 beta chain): involved in, IEP PMID:16784966
- Arg2 (arginase 2): involved in, IEP PMID:18348861
- Pemt (phosphatidylethanolamine N-methyltransferase): involved in, IEP PMID:9566595
- Ppargc1b (PPARG coactivator 1 beta): involved in, IEP PMID:26394137
- Alad (aminolevulinate dehydratase): involved in, IDA PMID:2394940
- Hmgcs2 (3-hydroxy-3-methylglutaryl-CoA synthase 2): involved in, IEP PMID:17103110
- Slc37a4 (solute carrier family 37 member 4): involved in, IEP PMID:2996302
- Ppargc1a (PPARG coactivator 1 alpha): involved in, IEP PMID:26394137; IEP PMID:33310031
- Apoc3 (apolipoprotein C3): involved in, IEP PMID:7811230
- Igf1 (insulin-like growth factor 1): involved in, IEP PMID:2383530
- Tfrc (transferrin receptor): involved in, IEP PMID:18340409
- Nrf1 (nuclear respiratory factor 1): involved in, IEP PMID:33310031
- Lta (lymphotoxin alpha): involved in, IEP PMID:12122042
- Klk1 (kallikrein 1): involved in, IEP PMID:12489811
- Prss2 (protease, serine, 2): involved in, IEP PMID:2363685
- Gnpat (glyceronephosphate O-acyltransferase): involved in, IEP PMID:1546971
- Fads1 (fatty acid desaturase 1): involved in, IEP PMID:16333142
- Gatm (glycine amidinotransferase): involved in, IDA PMID:11595668
- Agl (amylo-alpha-1,6-glucosidase and 4-alpha-glucanotransferase): involved in, IDA PMID:1413626
- Epo (erythropoietin): involved in, IEP PMID:19136608
- Rps6kb1 (ribosomal protein S6 kinase B1): involved in, IEP PMID:10913029
- Tnfrsf11b (TNF receptor superfamily member 11B): involved in, IEP PMID:16696921
- Adipor2 (adiponectin receptor 2): involved in, IEP PMID:16483885
- Lepr (leptin receptor): involved in, IEP PMID:18755573
- Cav1 (caveolin 1): involved in, IEP PMID:16335790
- Asl (argininosuccinate lyase): involved in, IEP PMID:2547341
- Cckar (cholecystokinin A receptor): involved in, IEP PMID:15127944
- Xbp1 (X-box binding protein 1): involved in, IEP PMID:26394137; IEA
- Abca1 (ATP binding cassette subfamily A member 1): involved in, IEP PMID:15710224
- Abcg5 (ATP binding cassette subfamily G member 5): involved in, IEP PMID:15710224
- Arsa (arylsulfatase A): involved in, IDA PMID:4403
- Hmgcl (3-hydroxy-3-methylglutaryl-CoA lyase): involved in, IEP PMID:5667251

Genes annotated directly: acts upstream of or within, ISO (4):
- Fabp1 (fatty acid binding protein 1)
- Maf (MAF bZIP transcription factor)
- Mafb (MAF bZIP transcription factor B)
- Tmigd1 (transmembrane and immunoglobulin domain containing 1)

Further genes annotated to more specific terms (197):
Abcb1a, Abcb1b, Abcg2, Acat2, Acp5, Ada, Adamts1, Ager, Aldh1a2, Alpl, Angpt1, Arg1, Ascl1, Atp2b1, Bdnf, Becn1, Bglap, Bmp7, Brip1, Casr, Cat, Cbs, Ccl2, Ccl5, Ccnd1,
Ccne1, Cd4, Cd40, Cd40lg, Cd44, Cdkn2b, Cdkn2d, Cdon, Col2a1, Crym, Csnk1a1, Cxcl10, Cyp1a1, Cyp1a2, Cyp24a1, Cyp26a1, Cyp26b1, Cyp27b1, Dbi, Dnmt1, Dnmt3a, Dnmt3b, Eef2, Egfr, Eif2ak2,
Eln, Enpp1, Erbb2, Erbb4, F5, F7, Fes, Fgf23, Fkbp1b, Folr1, Folr2, Fzd1, Fzd2, Fzd7, Gas6, Gata4, Gdap1, Ggcx, Gprin3, Gpx1, Gsn, Gsr, Gstp1, Gstt1, Hal,
Hamp, Hlcs, Hmbs, Hmgcs1, Hmox1, Hp, Hsd17b3, Hsd3b1, Hspa9, Igf1r, Il15, Il1a, Insr, Itga2, Itgb1, Kat2b, Kdm6a, Kl, Kynu, Lipa, Lpl, Lrat, Lrp2, Lrp6, Ltbp1,
Ltc4s, Map1b, Mapk1, Mat2a, Mdm2, Mef2c, Mgmt, Mif, Mir125b1, Mir125b2, Mlx, Mmp1, Mog, Mthfr, Mtor, Mtr, Muc2, Muc4, Muc5ac, Ncoa1, Ncoa3, Nfe2l2, Nfkbiz, Nnt, Nos1,
Nos2, Nrg1, Ogg1, Ogt, Orm1, Otc, Pawr, Pdia3, Pdk2, Pdx1, Penk, Phex, Pim1, Pitx2, Pla2g4a, Pld1, Postn, Ppard, Pparg, Prdm4, Prkcb, Prmt1, Ptgs2, Pth, Ptn,
Rara, Rbp1, Rela, Samtor, Scap, Scarb1, Scd4, Sds, Serpina3n, Serpina7, Setdb1, Sfrp1, Sftpa1, Sftpb, Sftpc, Sik2, Sirt1, Slc16a1, Slc22a4, Slc30a4, Slc8a2, Sod2, Sparc, Spp1, Srf,
Srsf2, Stc1, Stc2, Sult2a1, Tgfb1, Tgfb2, Timp3, Tnc, Tnks, Tp53, Tpcn2, Trem1, Trim25, Tshb, Tspo, Tyms, Tyr, Vdr, Vegfa, Vim, Vwf, Zfp354a

Identifier: GO:0007584
Synonyms: response to nutrients
Parent terms: is a response to nutrient levels; is a response to chemical
Child terms with annotated genes: cellular response to nutrient (78); response to vitamin (195); behavioral response to nutrient (1)
